# Tenofovir Metabolism Pathway

Organism: Mus musculus
Source: PathWhiz, Enrichment Map gene sets
Note: members projected from human orthologs

Genes (4):
- Ak1 (adenylate kinase 1)
- Ak2 (adenylate kinase 2)
- Nme1 (NME/NM23 nucleoside diphosphate kinase 1)
- Nme2 (NME/NM23 nucleoside diphosphate kinase 2)

Identifier: PW000606
